Organism: Mus musculus
Source: Gene Ontology annotations
Aspect: biological process
Evidence codes: IDA direct assay

Genes annotated directly (2):
- Sox17 (SRY (sex determining region Y)-box 17): acts upstream of or within, IDA PMID:20228271
- Sox18 (SRY (sex determining region Y)-box 18): acts upstream of or within, IDA PMID:20228271

Further genes annotated to more specific terms (2):
Gsc, Sox9

GO term: stem cell fate specification
The process in which a cell becomes capable of differentiating autonomously into a stem cell in an environment that is neutral with respect to the developmental pathway. Upon specification, the cell fate can be reversed.
Identifier: GO:0048866
Parent terms: is a cell fate specification; part of stem cell fate commitment
Child terms with annotated genes: neural crest cell fate specification (2)
